ZNF169 (zinc finger protein 169)
Homo sapiens, ChEA3 tissue library, muscle

Content: genes co-expressed with the factor in samples of this tissue

Co-expressed genes (300):
CFAP74, SPN, SPIB, CTB-134H23.3, MRPS17P1, HYKK, MORN3, ZNF674, HINFP, CTRC, SLC35E3, PLPP2, RP11-111M22.2, TMEM105, NANOG, ZNF713, CA5A, LAT2, CDC20B, GABPB2, TCF23, ZNF506, MTO1, SEC14L6, GTF2IP7,
CCL22, CAPS, AC016712.1, CYP4F8, C15orf40, TCEANC, ACBD7, YWHAQP5, TTC16, FBXO27, KIF6, CATSPER2, LRRC57, TSLIG3C, ZBTB8B, ZNF527, KIR3DX1, MACROD2, SSTR2, ZNF554, C2orf92, RP11-58E21.1, ZNF383, FAM221A, SPIRE2,
GPR82, ZNF793, HCAR1, CATSPERG, PPP5D1P, METTL2B, TSPAN10, ZNF101, NPFFR1, ZC3H12D, ZNF440, RPS6KA5, NCMAP, RP11-551L14.4, ZNF774, ZNF891, CYP2B7P, CASP10, FRRS1L, MCF2L2, AC110926.4, RP11-586D19.1, RP11-15G8.1, CTCFL, OR7D2,
TMEM192, P2RX5-TAX1BP3, ARL11, C2orf81, ZNF26, LRRC74B, BEND2, ZNF70, CHST12, FCRL2, HRH4, FAM106A, PEX26, GYG2P1, RP11-307A17.2, DISP2, PXMP4, ZNF429, SCLY, ZNF665, SCART1, ACTG1P9, LY9, RP1-76C18.1, ZBTB25,
GFI1B, COL28A1, ZNF347, SGK3, ZNF620, HYPK, TAF8, RBM28, SLC5A5, LINC02898, GOLGA8R, IKZF3, RP11-47I22.4, ZNF99, RP5-1000K24.2, IDO2, BORCS8, POLN, CLN3, SH2D3A, UPB1, LGSN, LAIR1, DFFB, CFAP221,
SACK1F, PAAF1, GRM6, GUSBP5, ABCC9, NLRP12, MTCO1P25, ZNF7, MYO15A, SLC27A5, NWD1, SLFN12L, SPP2, ITK, TMEM236, SIGLEC10, BCL2L14, SLC25A16, HAMP, ZNF549, ZNF483, MEIOC, CHST6, CYB5R5, RASEF,
MPLKIP, CIMIP5, VWA5B1, UGT1A1, FADS6, SLC52A1, SHPRH, SLC26A8, MARVELD3, RP11-286N22.8, ZNF431, HTRA4, RILPL2, ZNF493, NOX5, CEACAM22P, ZNF430, CRX, TCEANC2, CCR4, FUT1, PDE12, ZNF445, ATP9B, PKD1L2,
GFOD2, CYP3A5, RP11-44F14.1, HELB, PDE6A, SAG, RP11-169L17.3, CA6, SLC14A2, PSMG4, ZNF19, RP11-386I23.1, RP11-10O17.1, LRRTM4, AC008072.1, RP11-809N15.3, POU5F1B, TSEN2, LRTOMT, CNGB1, ZNF829, SLC60A2, CCDC30, CRYBB2P1, AL354822.1,
RP1L1, ACSL6, LINC02210, IL12RB1, RPAP2, RP11-624J6.2, TOGARAM2, MEFV, AC073333.1, AP3B2, SLC37A2, AC073065.3, PIGL, PNLIPRP1, SLC4A5, METTL8, PLEKHD1, DLEU1, FBXL18, OLA1P3, WNT9B, C12orf76, CCDC125, ANKS4B, UQCRHL,
BCAS3, RP11-455G16.1, NOPCHAP1, RP11-9J18.1, ZNF321P, WHAMMP3, HERC2P5, TYW5, ZNF675, NIBAN3, CATSPERB, SPATA21, TTYH1, C4orf36, HERC2P8, TTC7B, EFCAB3, EYS, ADH4, HAP1, ZBTB8A, KLRK1, SMG1P7, ZNF283, FAM228B,
RP5-1198O20.5, WDR31, RP11-124L9.2, GPALPP1, DRC3, GSTO2, PARP15, AKR1B15, ADAMTSL3, ZNF562, AP003068.18, RP11-231P20.2, FAM227A, PDCD6IPP2, SYTL1, PROM2, ARL17B, NEDD4, GLIPR1L2, ZKSCAN3, LA16C-431H6.6, FRK, C6orf141, KCNJ14, RSKR,
ZNF670-ZNF695, DNAAF1, IZUMO1, SPATA6L, RP11-74M13.4, RDH16, ZNF546, RP11-566K19.12, DRAXIN, SFXN2, FSIP2, NRDE2, ZNF557, C4BPB, INO80C, AL136097.1, MLANA, C12orf60, CLNK, XPNPEP3, KLRD1, WDPCP, OLA1P2, ACOT11, AL354828.1
